Lung v1-L2-Plasmacytoid Dendritic
Homo sapiens, Enrichr library Azimuth 2023

Set type: marker genes of a cell type
Resource: https://azimuth.hubmapconsortium.org/

Genes (9):
- GZMB (granzyme B)
- IL3RA (interleukin 3 receptor subunit alpha)
- IRF4 (interferon regulatory factor 4)
- IRF7 (interferon regulatory factor 7)
- NPC2 (NPC intracellular cholesterol transporter 2)
- PLD4 (phospholipase D family member 4)
- PTPRE (protein tyrosine phosphatase receptor type E)
- SMPD3 (sphingomyelin phosphodiesterase 3)
- TYROBP (transmembrane immune signaling adaptor TYROBP)
